Organism: Homo sapiens
Source: Comparative Toxicogenomics Database

Marker or mechanism genes (4):
- COA5 (cytochrome c oxidase assembly factor 5): OMIM 616500
- COA6 (cytochrome c oxidase assembly factor 6): OMIM 616501
- COX15 (cytochrome c oxidase assembly factor COX15): OMIM 615119
- SCO2 (synthesis of cytochrome C oxidase 2): PMID 20864674, 22515166

Disease: Cardioencephalomyopathy, Fatal Infantile, due to Cytochrome C Oxidase Deficiency
Identifier: MESH:C565784
